Organism: Homo sapiens
Source: miEAA, miRTarBase mature

microRNAs (25):
hsa-miR-105-5p hsa-miR-150-5p hsa-miR-15a-3p hsa-miR-1976 hsa-miR-3119 hsa-miR-3926 hsa-miR-4279 hsa-miR-4474-3p hsa-miR-4717-5p hsa-miR-4722-3p hsa-miR-498-5p hsa-miR-5089-5p hsa-miR-562 hsa-miR-5697 hsa-miR-5704 hsa-miR-619-5p hsa-miR-6504-3p hsa-miR-6506-5p hsa-miR-6727-3p hsa-miR-6747-3p hsa-miR-6778-3p hsa-miR-6806-5p hsa-miR-6814-5p hsa-miR-7108-5p hsa-miR-7853-5p

microRNA set: ECHDC3
